GeneRIF Biological Term Annotations
Organism: Homo sapiens
Source: Harmonizome
Statements describing functions of genes distilled from biomedical publications

tauroursodeoxycholic: ITGA5, ITGB1
mir19: CYLD, F3, MIR17HG, MIR19A, NFKB1
dentigerous: CCND1, MME, TNFSF11
morc3: MORC3, PML, TP53
  MORC family CW-type zinc finger 3. This gene encodes a protein that localizes to the nuclear matrix. The protein also has RNA binding activity, and has a predicted coiled-coil domain. [provided by RefSeq, Jul 2008] (NCBI Entrez Gene Database, 23515)
scratching: CD36, ENPP2, IL31, MILR1
e23: APOE, ITGA5
sprinting: ACE, NOS3, PDP1
suis: CD14, CFH, DMBT1, ICAM1, KLRK1, TLR2
harmine: CYP2D6, CYP3A4
  A harmala alkaloid in which the harman skeleton is methoxy-substituted at C-7. (Chemical Entities of Biological Interest Ontology, CHEBI_28121)
kid: GJB2, INPP4B, KIF22, SACK1D
mir3383p: MIR338, PREX2, RUNX2, SMO
mir320: E2F1, FASN, MIR320A, NR5A1, NRP1, TFRC
dermopathy: BANF1, LMNA, ZMPSTE24
laminated: NCAM1, SNCA
atomoxetine: ADRA2A, CYP2C19, MC4R, SLC6A2
  A secondary amino compound having methyl and 3-(2-methylphenoxy)-3-phenylpropan-1-yl substituents. (Chemical Entities of Biological Interest Ontology, CHEBI_127342)
mtgr1: CBFA2T2, GFI1, ITGB1, RUNX1, RUNX1T1
skco15: ANXA1, FPR1
mycigk: IGK, MYC
mir148: DNMT3B, MIR148A, MITF
tarsal: CD44, HMMR, TERT
pilar: CLEC2A, KLRB1, MKI67
rosacea: CAMP, GSTM1, GSTT1, TLR2, VDR
cetrorelix: EGF, GNRHR, PARP1, PCNA
mousse: EGFR, FOXM1, FOXO4, MTOR
mic: AKT3, CYP3A5, IFNG, KLRK1, MICA, MICB
magohy14: EIF4A3, MAGOH, RBM8A
pfapa: FCGR1A, MEFV, NLRP3, NOD2, SPAG7, TNFRSF1A
crista: CHCHD3, OPA1
mir196a2: MIR146A, MIR149, MIR196A1, MIR196A2, MIR499A
formaldehyde: ADH5, FANCD2, GSTM1, GSTP1, MPO, XRCC3
  The simplest aldehyde. (Chemical Entities of Biological Interest Ontology, CHEBI_16842)
